Gene set: exosporium
Species: Homo sapiens
Database: Harmonizome dataset COMPARTMENTS Text-mining Protein Localization Evidence Scores
Description: The outermost layer of a bacterial endospore, which is loosely attached and located outside of the endospore coat. It is generally composed of protein, carbohydrate, and perhaps lipid. (Gene Ontology, GO_0043592)
Set type: cellular component
Association: protein-cellular component associations from automated text-mining of biomedical literature
Measurement: association by text-mining

Genes (7):
METTL3 ADGRL4 POLDIP3 C1QBP MYD88 CSN1S1 IL1B
